Gene list: Alpha DNA polymerase:primase complex
Species: Homo sapiens
Database: Harmonizome dataset COMPARTMENTS Text-mining Protein Localization Evidence Scores 2025
Description: A complex of four polypeptides, comprising large and small DNA polymerase alpha subunits and two primase subunits, which catalyzes the synthesis of an RNA primer on the lagging strand of replicating DNA; the smaller of the two primase subunits alone can catalyze oligoribonucleotide synthesis. (Gene Ontology, GO_0005658)
Link: http://amigo.geneontology.org/amigo/term/GO:0005658
Set type: cellular component
Association: protein-cellular component associations from automated text-mining of biomedical literature
Measurement: association by text-mining

Genes (248):
PRIM2, CTC1, MCM10, WDHD1, PRIM1, TEN1, STN1, CDC45, POLA1, POLR1A, POLA2, PRIMPOL, PCNA, POLR1B, RPA3, POLE2, DNA2, TIPIN, LRIG1, RTEL1, MCM7, GINS4, FEN1, PIF1, MCM5,
CDC6, HELB, ANXA6, DBF4, CDT1, MCM3, RAD52, POLE4, MCM4, MCM6, POLE3, POT1, LRIF1, GINS3, TOPBP1, ACD, TERF1, EXO1, TINF2, POLE, ATAD5, SSBP1, TP53BP1, POLD1, IZUMO1,
CLSPN, POLL, CCNA1, CCNA2, TENT4A, TOP1MT, WRN, RAD51, TIMELESS, ERCC2, REV3L, RAD50, POLD3, CDK2, MTBP, CHEK1, CCDC93, ATM, TOP1, GINS1, TICRR, BRIP1, RFC3, CIAPIN1, ORC5,
BRCA1, CIAO3, SERPINA2, CCDC22, NTHL1, CHEK2, MAL2, DDX11, TP53, BUB1, RFC4, DONSON, SEM1, RECQL4, SCAI, PDK3, BRCA2, DCLRE1B, MAD2L2, SHLD3, CDCA5, REV1, POLH, CCDC169-SOHLH2, RAD18,
CDC7, PDHX, RECQL, ASTE1, POLDIP3, MMS19, DHX36, SEPTIN7, MSMB, XPA, POLD2, MRC1, CIAO2A, ETS1, MUS81, ERCC1, CRCT1, CLCC1, SDE2, SLX4, TCHP, RAD54B, TPTE2, CNFN, FANCM,
PAICS, NSMCE2, SLX1A, TTK, ORC6, PXMP4, RBBP8, SHF, GANAB, RFC2, SMC3, CDK1, ABHD11, NEK2, RNF168, CNTN2, ZRANB3, GEN1, UNG, TERT, TERB2, SDSL, UBR1, WEE1, USP51,
ANKHD1, ANKRD17, POLM, PAXIP1, HLTF, MUTYH, SULT1E1, TMEM107, SMARCAL1, TOMM70, CIAO2B, XRCC3, MRGBP, MAJIN, MLLT11, MAD2L1, SHLD2, POLG2, SRF, SH2D3A, EPC1, USP26, WAPL, PWP2, CCNB1IP1,
AGXT2, MED29, MYB, PGA4, ERCC6, DNAH8, EME1, PPP2R5B, CIAO1, FHIT, WWOX, FXN, TERB1, PGA3, WRNIP1, USP1, SOX12, EXOG, STARD7, XRCC6, RNF4, CDC27, CCNE1, SBDS, MCM9,
SHLD1, PARP1, ANAPC1, FBXO4, NUP43, RAD17, ZFR, ATRIP, CCNY, NUBP2, NUP58, USP46, PPP4R3B, CLYBL, FSBP, SOHLH1, NETO2, USP12, GTSE1, ERCC3, BABAM1, MKRN1, MOAP1, ZBED1, MEAF6,
KANSL1, AMT, NFYA, NTPCR, H2AC20, H2AC19, RLIM, AOC2, TM7SF2, FBXO3, NUP37, ORC3, PPP2CB, ZNF410, FBXO8, SPRTN, DERL3, ESCO1, RFC5, RNF8, MSH3, MAPK1, GMNN
